# Acroosteolysis of distal phalanges (feet)

Organism: Homo sapiens
Source: Human Phenotype Ontology gene annotations

Genes with this phenotype in their diseases (4):
- RETREG1 (reticulophagy regulator 1): neuropathy, hereditary sensory and autonomic, type 2B (OMIM:613115, 3/3)
- LMNA (lamin A/C): Autosomal semi-dominant severe lipodystrophic laminopathy (ORPHA:280365, frequent); mandibuloacral dysplasia with type A lipodystrophy (OMIM:248370, 9/9); Mandibuloacral dysplasia with type A lipodystrophy (ORPHA:90153, very frequent)
- ZMPSTE24 (zinc metallopeptidase STE24): mandibuloacral dysplasia with type B lipodystrophy (OMIM:608612); Mandibuloacral dysplasia with type B lipodystrophy (ORPHA:90154, very frequent)
- CTSC (cathepsin C): Haim-Munk syndrome (ORPHA:2342, frequent)

Identifier: HP:0001870
Synonyms: Acroosteolysis of distal phalanges of feet
Parent terms: is a Foot acroosteolysis; is a Osteolytic defects of the distal phalanges of the toes
